Organism: Homo sapiens
Source: Harmonizome dataset DisGeNET Gene-Disease Associations
Set type: disease
Association: gene-disease associations curated from genetic association studies
Measurement: genetic association by data aggregation from genome-wide association and other genetic association studies

Genes (86):
- GALP (galanin like peptide)
- SPZ1 (spermatogenic leucine zipper 1)
- DKK3 (dickkopf Wnt signaling pathway inhibitor 3)
- SST (somatostatin)
- VEGFD (vascular endothelial growth factor D)
- SYP (synaptophysin)
- TNFRSF1B (TNF receptor superfamily member 1B)
- DAPK3 (death associated protein kinase 3)
- MYCN (MYCN proto-oncogene, bHLH transcription factor)
- CASR (calcium sensing receptor)
- NKX2-1 (NK2 homeobox 1)
- MSX1 (msh homeobox 1)
- ADRB1 (adrenoceptor beta 1)
- PRDM2 (PR/SET domain 2)
- CRISP2 (cysteine rich secretory protein 2)
- TH (tyrosine hydroxylase)
- HEY1 (hes related family bHLH transcription factor with YRPW motif 1)
- PDPN (podoplanin)
- TP53 (tumor protein p53)
- KIF1B (kinesin family member 1B)
- S100A1 (S100 calcium binding protein A1)
- GDNF (glial cell derived neurotrophic factor)
- BDNF (brain derived neurotrophic factor)
- PRSS55 (serine protease 55)
- CORT (cortistatin)
- NTRK1 (neurotrophic receptor tyrosine kinase 1)
- ALK (ALK receptor tyrosine kinase)
- HCLS1 (hematopoietic cell-specific Lyn substrate 1)
- ADRB3 (adrenoceptor beta 3)
- VTN (vitronectin)
- LGALS3 (galectin 3)
- NOTCH3 (notch receptor 3)
- PSIP1 (PC4 and SRSF1 interacting protein 1)
- EDN3 (endothelin 3)
- ASCL1 (achaete-scute family bHLH transcription factor 1)
- NTRK2 (neurotrophic receptor tyrosine kinase 2)
- VEGFC (vascular endothelial growth factor C)
- FLT4 (fms related receptor tyrosine kinase 4)
- POMC (proopiomelanocortin)
- CS (citrate synthase)
- PBX1 (PBX homeobox 1)
- PTEN (phosphatase and tensin homolog)
- CD44 (CD44 molecule (IN blood group))
- KHSRP (KH-type splicing regulatory protein)
- NCAM1 (neural cell adhesion molecule 1)
- GFAP (glial fibrillary acidic protein)
- THBS1 (thrombospondin 1)
- BECN1 (beclin 1)
- WT1 (WT1 transcription factor)
- S100B (S100 calcium binding protein B)
- ULK1 (unc-51 like autophagy activating kinase 1)
- SERPINF1 (serpin family F member 1)
- INSM1 (INSM transcriptional repressor 1)
- C9orf72 (C9orf72-SMCR8 complex subunit)
- ERBB3 (erb-b2 receptor tyrosine kinase 3)
- SLC2A1 (solute carrier family 2 member 1)
- GNB2 (G protein subunit beta 2)
- VEGFA (vascular endothelial growth factor A)
- BCL2 (BCL2 apoptosis regulator)
- CADM1 (cell adhesion molecule 1)
- MEN1 (menin 1)
- TBC1D9 (TBC1 domain family member 9)
- SDHC (succinate dehydrogenase complex subunit C)
- PCNA (proliferating cell nuclear antigen)
- RET (ret proto-oncogene)
- PTHLH (parathyroid hormone like hormone)
- IL2RB (interleukin 2 receptor subunit beta)
- OLIG2 (oligodendrocyte transcription factor 2)
- FUBP1 (far upstream element binding protein 1)
- ABCB1 (ATP binding cassette subfamily B member 1)
- ADRB2 (adrenoceptor beta 2)
- HIC1 (HIC ZBTB transcriptional repressor 1)
- CCND1 (cyclin D1)
- VIP (vasoactive intestinal peptide)
- PRL (prolactin)
- MYO1H (myosin IH)
- PHOX2B (paired like homeobox 2B)
- SIGLEC7 (sialic acid binding Ig like lectin 7)
- CUX1 (cut like homeobox 1)
- DCX (doublecortin)
- DLK1 (delta like non-canonical Notch ligand 1)
- TCF3 (transcription factor 3)
- GAL (galanin and GMAP prepropeptide)
- TARDBP (TAR DNA binding protein)
- MAP3K12 (mitogen-activated protein kinase kinase kinase 12)
- POU5F1 (POU class 5 homeobox 1)

Set: Ganglioneuroma
Link: https://www.disgenet.org/browser/0/1/0/C0017075
